positive regulation of mitotic cell cycle phase transition (GO:1901992)
Drosophila melanogaster, FlyEnrichr library GO Biological Process 2018

Set type: genes annotated to a Gene Ontology biological process

Genes (24):
CycE, Sld5, Psf2, Myb, fzr, CycD, Cdc45, Psf1, sgg, Cdc16, vih, RecQ4, bru1, Cdc23, APC4, ida, stg, Su(H), APC7, Invadolysin, twe, ci, N, lmgA
